GO0042596 fear response
Homo sapiens, miEAA, miRWalk GO mature

microRNAs (7):
hsa-miR-1-3p, hsa-miR-124-3p, hsa-miR-210-3p, hsa-miR-22-3p, hsa-miR-26b-5p, hsa-miR-30a-5p, hsa-miR-335-5p
